Organism: Schizosaccharomyces pombe
Source: Gene Ontology annotations
Aspect: biological process
Evidence codes: IMP mutant phenotype

Genes annotated directly (1):
- ire1 (serine/threonine protein kinase Ppk4): involved in, IMP PMID:32735772

GO term: positive regulation of reticulophagy
Any process that increases the frequency, rate or extent of reticulophagy.
Identifier: GO:0140501
Synonyms: positive regulation of autophagy of the endoplasmic reticulum; positive regulation of autophagy of the ER; positive regulation of endoplasmic reticulum autophagy; positive regulation of ER autophagy; positive regulation of ER-phagy
Parent terms: is a positive regulation of macroautophagy; is a regulation of reticulophagy
Regulates: positively regulates reticulophagy
